HMX2 (H6 family homeobox 2)
Homo sapiens, ChEA3 tissue library, innate immunity

Content: genes co-expressed with the factor in samples of this tissue

Co-expressed genes (300):
IGKV2OR2-8, KIR2DS3, SEPTIN2P1, AL022345.10, RP11-345I18.6, HOMER2P2, RPS15AP3, AC007390.4, AC125634.1, TRAJ20, IGKV2OR2-2, RP11-447H19.4, PGBD4P1, GPR151, TIMM17BP1, ELOCP30, RP11-398J16.1, IL17F, C1DP2, MRPS16P1, AC009494.3, DMRTC1, RP11-535E8.2, CCT7P2, RP11-216P16.6,
RP11-342F17.2, IGHV1OR15-2, AHCYP3, DMRTC1B, RP11-579O24.1, CDRT15P14, CTD-2503O16.1, RP11-548N1.1, GS1-309P15.3, LL22NC03-24A12.8, APOOP4, AC104389.1, RP11-108B14.1, RPL7AP57, ALOX12B, TUBAP4, TRBV24-1, RP4-581O6.1, RPS3AP40, RP13-401N8.3, CNOT7P1, HNRNPA1P19, RPS4XP4, TRBV5-8, RPSAP42,
IGHV3OR16-16, U91328.2, NHP2P2, CTD-2561J22.3, APOOP2, RPL7P14, RP11-564A8.8, RPL7AP3, RPL3P11, AK4P3, RP11-98E6.1, AHCYP4, RP11-296O14.1, RPS20P1, AC092573.2, IGHV1-17, LARGE2, CTD-2006C1.10, RP11-1021O19.2, HTR1F, MTND1P9, IGKV7-3, RP11-248J23.5, RP5-837I24.5, TRAV19,
RP11-448G4.2, RLIMP2, TRAV24, COX6A1P3, RPL39P18, RPS29P6, RPS26P15, RP11-454H13.1, TUBB1P1, TRBV6-1, HMGN2P41, RP1-199H16.6, ST13P3, RPL23AP16, AC008065.1, RP11-864G5.1, IGKV1OR2-108, RP11-124G5.1, RP3-426I6.2, RPL12P43, AC092933.3, TRDV2, RPS5P3, TUBB3P1, RP1-164F3.8,
GGT3P, PCDHGA4, NODAL, RPL23AP17, RP11-451H23.1, RP1-146I3.1, AC105402.2, RP3-352A20.1, IGHV3-19, TRAV2, GS1-259H13.13, IGHV3-52, RP1-161C16.1, RP4-800M22.4, C1orf105, H3P12, IL13, RP11-1365D11.1, KCTD9P2, IGLJ7, RPL9P16, CTD-2349P21.1, TRAV8-3, RP4-604A21.1, RP11-475I24.9,
RP11-232L2.1, GLS2, HSPE1P13, RP11-91K8.2, RPS2P24, AC006461.2, EIF4EP5, IGHV3-6, IGKV1D-16, TMEM204, RP11-227H15.7, RP11-325O24.2, NACAP5, RP11-216L13.16, CCL25, RPL32P34, IGHV1-2, RP4-738P11.4, RP11-302B13.1, TRAV26-1, CR2, RPS26P43, RP11-465N4.2, TRBV14, RP11-302F12.1,
RP11-709P2.1, RP4-738P11.3, LDHAP1, AC017080.1, RPS17P2, RPL37P15, AC021016.7, TPT1P6, RP11-216N21.1, TRAV16, MOCS1, RPL12P35, RPL21P136, CHAD, TPTE2P5, RPL7P10, RP11-313M3.1, PPIAP14, RPSAP63, HNRNPA1P44, REN, RPL36AP41, RP11-1085N6.1, IGKV2D-40, RPL31P35,
CDCA4P1, ZNF878, RPS15AP40, HCG22, SDR16C5, PTTG3P, GOLGA5P1, TPI1P4, RP11-53I6.1, TRBV10-3, RP11-458I7.1, CTA-215D11.4, IGHV1-46, CH17-224D4.2, PRAC1, RP11-459A10.1, VPREB3, RPL30P2, HOXA6, SERPINA9, RP11-173A6.2, IGHV4-4, RP5-1097F14.1, RPL12P6, CTD-2515H24.1,
LA16C-360H6.2, IGHV3-79, TRAV25, RP11-5P22.1, RP11-159H3.1, GLYATL2, IGKV1D-37, RP11-157L10.1, RPS23P9, DYNLL1P3, TRAV12-2, RPL7AP25, RPS23P1, GZMK, TNK1, RP1-102E24.1, ALPL, CTD-2248H3.1, MRPL3P1, TRBV27, PRR13P1, CTD-3131K8.1, RPL23AP61, RP11-618N24.1, HNRNPA1P47,
PF4V1, OR3A1, RP11-466F5.3, RP11-7F17.1, IGLV3-24, RPS26P2, IGLV3-25, RPL21P13, AC009286.1, RP11-651P23.2, IGKV1D-39, RPL12P17, HSF5, AC005019.2, RPL12P33, RP11-140L24.3, RPS15AP24, RPL29P22, RP11-165N19.2, RPL15P21, TRBV20-1, UPF3AP1, IGLV2-33, TRDV1, CEP72,
ARMH2, MALRD1, RP11-360D2.2, RPS10P3, FAM86JP, TRBV5-6, AC074117.13, IGHV3-66, RP11-346C16.4, RP11-179H18.5, IGKV5-2, RPSA2, RP4-597J3.1, RP11-693N9.2, RP3-455J7.3, TRAV13-1, CTD-2290C23.2, CTD-2184D3.1, RP11-231C18.3, RP11-401L13.4, SLC39A12, IGLV3-19, AP000797.1, CHCHD2P6, LSM3P3,
CCR6, DNAJC19P9, EEF1B2P4, LCN10, AC096664.1, CAPNS2, RP11-586D5.3, RPS5P7, RPA4, IGLV7-46, IGHV1-3, RPL10AP3, NCR3, SIRT4, CD24P4, RPL39P38, RP11-198M15.1, DUS2, H2AZP3, TRAV17, ZCCHC18, RP11-166B14.1, IGLV7-43, RPL36AP39, LA16C-17H1.3
